Disease: glycogen storage disease IXa1
Species: Mus musculus
Database: Rat Genome Database disease ontology annotations
Description: A glycogen storage disease IX characterized by hepatomegaly, growth retardation, elevation of glutamate-pyruvate transaminase and glutamate-oxaloacetate transaminase, hypercholesterolemia, hypertriglyceridemia, and fasting hyperketosis, but symptoms gradually disappear with age, that has material basis in X-linked inheritance of mutation in the PHKA2 gene on chromosome Xp22.
Identifier: DOID:0111042
Synonyms: glycogenosis type 9A; glycogenosis type IXa; glycogen storage disease type 9A; glycogen storage disease type IXa; GSD9A; GSD type 9A
Parent terms: is a glycogen storage disease IX; is a X-linked recessive disease
Evidence codes: IAGP association of genotype and phenotype; ISO sequence orthology

Genes annotated directly (1):
- Phka2 (phosphorylase kinase alpha 2): IAGP PMID:28283841; IAGP PMID:28627441; IAGP PMID:8733134; 2 more
